GO term: protein serine kinase activity
Species: Candidozyma auris
Database: Gene Ontology annotations
Description: Catalysis of the reactions: ATP + protein serine = ADP + protein serine phosphate.
Identifier: GO:0106310
Synonyms: protein-serine kinase activity
Parent terms: is a protein kinase activity
Aspect: molecular function
Evidence codes: IEA electronic annotation

Genes annotated directly (1):
- B9J08_004116: enables, IEA
